Influenza A virus (A/AA/Huston/1945(H1N1)): curated Gene Ontology annotations
Source: UniProt-GOA
Evidence codes: ISS sequence or structural similarity

symbiont-mediated suppression of host cytoplasmic pattern recognition receptor signaling pathway via inhibition of MAVS activity (biological process, GO:0039545)
- PB1 (Protein PB1-F2): involved in, ISS

host cell cytoplasm (cellular component, GO:0030430)
- PA (Protein PA-X): located in, ISS

host cell nucleus (cellular component, GO:0042025)
- PA: located in, ISS
